GTF3C5 (general transcription factor IIIC subunit 5) (part 2 of 2)
Homo sapiens, TFLink, small- and large-scale evidence

Targets, continued:
HYOU1, CDC42, NCOR1, DKK1, VPS4A, DNAJC1, HOMEZ, SLX9, CRYZ, DNAJB6, ZFP30, C5AR1, SLC9A1, APH1B, CNOT11, THAP11, UPP2, ITGB3BP, ADAP2, SART1, MBOAT2, PLEKHJ1, NPR1, EZH1, GYS1,
SERAC1, MPC1, OIP5, PDS5A, DTNB, RFC1, ZNF696, PAX1, FKRP, CPSF4, HSPA4L, TMC7, HAUS3, UBXN6, ZBTB33, KIF3C, NMNAT3, ZC3H6, PMM1, CTDSP2, SLC9A7, CAMK2N2, ACAD10, MRPS2, GRTP1,
APOLD1, OS9, CCN1, EFEMP1, FBXW5, PIGBOS1, LMNB1, PLCH1, PITPNA, IAH1, SLC19A2, CHD7, RNF34, NSD2, CSTPP1, APOO, OLFM3, STRN3, PRDM5, HERC6, ENPP3, SLC25A35, TMEM68, CD83, SLC30A6,
SLC9B2, SLC39A1, S100A2, PRKACB, CDH18, BSDC1, GTPBP3, TBC1D9, REL, WDR54, PCBP2, BCL2L11, CD300LG, DHX30, PLD1, LPAR1, KCTD2, BATF3, GALNT4, TCF12, RCOR1, PHYH, WDR59, DMPK, CTNNA2,
VPS18, ARK2N, ADAMTS7, SPACA6, ULK2, RANBP6, ANGEL2, ELOA, BIN1, STX16, BNIP1, E2F2, TIRAP, CSRNP1, PXK, ERCC6L2, MADCAM1, LRIG2, ITGB3, INTS10, PHTF1, ERBIN, KPNA2, NEK7, SOWAHC,
MAP1LC3B, CDC42EP3, WRAP53, RHBDF1, SYCE2, ITPRID2, LAMB1, SLU7, NR3C1, XRCC3, TSLIG3B, HSD17B14, DLX3, CCNI, LRP8, NPAS3, ZNF789, LAMA5, MAML2, TMEM94, ZNF33A, ZNF385A, ANKRD46, TTC5, ADGRA2,
RPL5, PRKCH, CD274, COBLL1, RFX1, RPS8, MRPL9, ZC3H8, PDPK1, COQ8A, EYA1, HSD17B1, LSM14B, NELFCD, KIAA2013, ACE, UQCC6, PEMT, HMGN4, ZNF581, TMEM182, TOMM22, BBS12, CLDN16, NAA20,
SLC38A3, FPGS, UBE2H, MANBAL, DISP3, RIF1, RBBP8, RNF138, SNRPE, PRELID3A, FAM78B, NPRL3, UNKL, UST, GFER, CCNF, ST6GALNAC6, EML1, PRPF6, PPIL3, CLASP1, BFAR, ZNF562, PCYT1A, ABRAXAS1,
NOCT, ZNF197, RPS12, ANAPC1, AP5B1, ZNF714, ENDOG, SORL1, NABP1, DOK4, RGS2, TBC1D22A, CCND1, POLD1, SDF2L1, WDR31, UIMC1, RUSC2, FGF12, SPIRE1, DNAJA3, ANTXR2, TIMM22, SLC25A48, CDC14A,
TMEM237, GJC1, RPL41, SPINT2, ACSS2, PSMD9, EFTUD2, ERLIN2, OGFOD3, TEDC1, POT1, SEMA3C, SYT6, UHRF2, UNC93B1, RSBN1L, ZNF721, COPS5, NR4A2, GPX4, FBXL19, NMB, PDP2, RIOX1, DEF8,
ATG10, DR1, SPTBN1, ABCB10, ANKRD18A, LSM5, GLIS3, NBPF3, HSDL2, CWC25, COPB1, ACBD5, GPRIN1, KCNJ4, SAP30, MIR1915HG, RBIS, ZBED4, BCAT1, ST6GALNAC2, FLRT2, KCNB1, LAPTM4B, NAGLU, ZNF45,
PHYHD1, ITGA10, BEND3, HAND2, ASAP2, GPN3, ANKLE2, DRG2, RHOT1, BAZ2B, MRPL44, ZC3HAV1L, ARHGAP10, UQCRC1, ATF6, KANSL2, EEF1A1, TGFBR3, ADAMTS9, YARS1, TUBGCP3, DDX19A, MAP3K6, TTPA, LRRC37B,
MRGBP, MTREX, PNRC1, NCBP1, ST6GALNAC4, AZIN2, PIK3C2B, VSTM2A, NDUFC2, TPK1, NGFR, RPAP2, LIMCH1, PSMC3, APPL1, MALT1, SP6, ODC1, TUBA1B, MIF, TIMMDC1, CAB39, HADH, TOMM20L, MTCH2,
CRK, UBTF, SOS1, NBPF15, DENND4C, CNTNAP2, ZNF613, MYOCD, C12orf76, NDUFA10, WNT2B, RBM4B, PHETA1, TRERF1, ENSA, ZNF491, AUNIP, ATF7, CADM2, MZT2B, ADORA2A, CPLX2, KNTC1, DYNLT2B, GCHFR,
ISLR2, GADD45GIP1, TXN2, CHD9, CDC25C, AMFR, UBE2E1, HAUS6, SACM1L, GPR63, VPS13D, TMEM254, RNASEH1, KDM2B, RASGRF1, ZC3H7B, ZNF449, CDC42SE2, HS3ST1, AFG2B, GABBR2, ECSIT, LIG4, TMEM178A, FRZB,
CNN3, DCPH1, HCFC2, VPS35L, MISO1, ITGB8, GSDME, COQ5, N4BP2L2, BTBD1, SLTM, TATDN1, RIOX2, CA13, VTN, HDGFL3, SPAG9, CNTN1, SCAMP5, NCBP2, BDNF, ZC3HC1, SMIM20, LTA4H, UBE2Q1,
RPS15, ABCA5, SMARCC2, RAN, MAPK10, POLE2, METTL8, VANGL2, GRIA4, ISCA1, MCAT, ITGB4, MTR, PDGFC, TSG101, WIPI2, CEP164, HEXIM1, ANK3, NUP133, LRCH3, SCD, SIL1, RABGEF1, CDH10,
UCK2, SUPT3H, ZNF566, HS6ST3, LHB, SCHIP1, AGFG1, SPAG8, NEU1, GRM5, NFKBID, CISD3, TFAM, RTTN, CAMLG, SNRPD3, NIPA1, LRFN2, HPS6, STARD7, TESC, PRKN, PTGS2, HIP1R, FBRSL1,
TAOK1, SH3GLB1, RFC2, ABCB6, CPT2, GTF3C2, MAN2C1, CUL9, TEX261, INTS8, SERBP1, RPH3AL, LGR5, LRIG1, HAX1, SEMA5B, BICDL1, CCDC163, TECPR2, TGFB1, ABCC5, MLST8, USP25, DPF2, RPS6,
TSPAN2, PUS7L, PPP6R1, CPEB3, LHX9, PRR7, HACL1, SIPA1L1, LAPTM4A, CMTM7, BLOC1S6, TMEM117, ADORA2B, RNF157, DYNC2I1, CUTC, CRCP, HINT3, NFATC2IP, MITD1, IQGAP2, MTDH, TCP11L1, SHLD1, NIPSNAP2,
RNF180, RBSN, SLC43A2, SH3D19, PCSK5, HIPK3, SPATA6L, BMPR2, ACACA, U2SURP, INSYN2B, ITPRIP, SCG3, HHAT, FZD2, ATPAF1, EBF2, FMC1, HSPA6, SFRP4, SNX21, DIDO1, KIF2C, SWAP70, CPNE3,
CCDC125, COX15, GLI1, TRIM26, MKRN2, CTNNB1, ESS2, FNDC3A, CFAP96, OBSL1, PLXNA2, ZSCAN16, SNW1, PLPP6, LZTS2, SEC62, MLLT3, LDLRAD3, TLCD4-RWDD3, TXNRD1, KCNA4, USB1, ADAT2, SLC61A1, ERMARD,
EMC6, UBXN4, NRP2, CBFA2T2, USP14, SHLD3, ZNF707, TNS1, HMGA1, RAPH1, S100A4, ARMC7, SPRYD4, SUPV3L1, DBP, RELT, PARP1, INTS15, ZBTB35, NENF, MRPL30, NAALADL2, SEC24D, ADRA1A, ASS1,
MAP3K8, SOAT1, DCTN1, RALGPS1, ING5, CYB561A3, MTMR14, CERS5, EPC2, DYNC1I2, NOL12, LTBP1, FAM131A, AEBP2, PRKCA, RPS11, YJU2B, DNAJB4, CSPP1, CRTC3, ALCAM, ST8SIA2, RAPGEF2, FEM1A, SAR1A,
FOSB, GPBP1L1, FBXO21, SF3B3, ATP5MF-PTCD1, H2BC4, WDR43, SEC24B, ROR1, CTSF, NIPAL1, TPGS1, COL4A2, FSCN1, CAAP1, SLC10A3, ANXA2R, HSP90AB1, CIRBP, MYL6, ANKS1B, SRD5A3, CEP55, IMP4, PEX3,
CDKN2A, NSUN5, GPHRA, ZNF879, INHA, CARMIL2, SLC44A1, DYRK3, SLC1A2, DNM1L, PLEKHH3, RCBTB2, ZBED8, TAF1B, NR6A1, TMEM9, MYNN, PELI1, SYT11, EMC3, ORC2, EPHB1, CCDC178, GEMIN7, NTNG1,
TNK2, ZHX1-C8orf76, KCNJ2, BNIP2, KIF27, SYCP2, DUSP18, ABHD3, TSPAN12, ZDHHC6, PPRC1, MPZL1, CDH24, ANKRD54, SMIM15, RGS19, PLEKHB2, SETDB1, PRSS27, PLD3, PPDPF, MPI, SAMD8, PACSIN2, PSAT1,
HSD11B1L, SEMA3B, TCP11L2, AP1S3, ASNS, ASB8, CSKMT, LSM11, GDF15, PGAM1, DAZAP2, FAT1, MON1A, DNER, EPHA7, RNF20, NAV1, LPCAT3, EFNB3, HBEGF, METTL25B, PARD3, CAPNS1, ATOSB, CRELD1,
NPEPPS, RRN3, GDF5, ZC3H10, ZNF843, DPYD, AGAP3, ATAD2, TMEM169, TMPPE, RIPOR2, GULP1, PPAN, HEBP2, ESYT1, STUM, CELF1, ETS2, SH3BP5, EGLN3, BTG1, FANCA, RBM15, DAP3, FGF9,
NAF1, IRX5, RBBP5, DIAPH1, EIF5A, MARCHF7, NSUN3, SEPTIN2, GLUD1, CPOX, LATS1, TRDMT1, RNF115, RAD52, CFAP251, METTL21A, EXT2, NUCB2, HDAC1, MAGEF1, LRP11, CCDC85A, HSF2BP, BHLHE41, CHRNA3,
TLCD4, RIC8B, RNGTT, OSBP2, FTCD, TOP6BL, UMPS, ABHD6, ENOX1, ZNF786, MTCL2, XPNPEP1, DEK, ATP6V0A1, CCDC9, ZSCAN21, KIAA0513, MGAT4B, VCF2, OPTN, TBC1D12, RASSF4, ZNF391, GLYCTK, MAPK1IP1L,
GCN1, GNA13, EPN2, RCC1, SLC25A16, SLC27A4, DHX40, CNTN4, PDLIM3, TYMS, USP3, ST6GALNAC5, ADCYAP1, SH3BP5L, DDAH2, PYCR1, LPGAT1, MRPL38, XXYLT1, SNX11, INPP5E, RCOR3, TMEM35B, ITPR1, NRP1,
BECN1, ACTN1, RNF150, PRRC2B, KIF21A, ATP8B2, DOCK5, RNF43, CARINH, ENTPD7, SNRPD2, POLA1, PRKCQ, ZNF34, WDR55, CXCL12, DCC, TSPAN4, GGA2, RASGEF1C, MTPAP, DLX5, ZNF579, SORD, PRRG2,
GALNT18, PEBP1, CCNJL, HSD3B7, S100PBP, ADRM1, DHX15, EP400, RFFL, ZNF500, DAPK2, ABT1, SLC1A4, CGRRF1, BRINP1, B4GALT7, ZNF75D, UBE2D2, WNT9B, SYPL2, TYW1, DSTYK, BMP1, ZIC4, LTO1,
RAB27A, HOMER3, CACNB3, PPP2R2D, RADIL, UNC13D, ACBD6, HAUS5, WDR89, ADAM17, GALK2, STX2, ANTXR1, SSRP1, TSACC, GRAMD1C, STN1, DOC2A, BCAS4, PLPPR1, ARHGEF17, CDS2, PCDH15, LIN9, ZFHX4,
HECTD2, TRIT1, ARNT, ZSCAN9, RRAGC, PTPRF, GUCY1B1, TSEN15, SBDS, SPHK1, PRKDC, LYPD6B, SAMD5, MICAL3, RBM6, POLR1B, FKBP8, LONP1, MCL1, CCDC32, DRAM1, CARMIL1, ELF1, ACTR3B, CAMK1D,
RBM15B, CATSPERG, PTGES, INO80C, TP53I3, PPP3CB, GXYLT2, ATXN2L, SYBU, UBR5, GON4L, PAM, SRA1, SLC35A3, ANKRD6, NIPBL, GFRA1, EPHX4, EEF2, GIPC2, KMT5A, TSHZ2, MYO1C, SDHAF4, ECE1,
CCDC59, VIM, COMMD2, FEV, CMC1, IL12B, CFAP20, IPO11, SPATA20, ABCC10, DNPH1, SF3A2, SCGN, POLR1D, SUGT1, PCNX1, HIRA, AKIRIN2, GBA1, ADAMTS18, VKORC1, TRAF2, FAM168B, GNAI2, CHRNA7,
HROB, COMT, EFCAB7, IDE, ALAD, NUF2, LZIC, LIMK2, SREBF1, CHSY3, ADK, CCDC117, VARS2, DYNC1LI2, MAFK, GRIN3B, CCT5, TMEM201, CBX4, AQP6, LSG1, NLGN1, SYMPK, PDE6D, CFAP69,
NBEAL1, NUMA1, PTMA, PIAS3, DPPA4, ARHGEF3, KDM4B, SVOP, TLE6, STK32B, METTL16, PDZD9, DDX47, ADGRL1, M6PR, GRK6, TBCC, HNRNPLL, MCCC1, RAB37, ZCCHC8, CAND2, CCDC106, SNRPD1, ZNF764,
MIA3, RNASE11, SNAP91, ZNF107, STIM2, CXXC4, SMU1, GPR85, STIL, ZDHHC17, OLFM2, COL25A1, BTD, PFN2, PARP16, CCDC14, FRAS1, UBQLN4, ALDH1A3, CABYR, GPCPD1, KCNG3, KCNK12, CEP19, RASL11A,
SYNE1, NPHP3, SON, SLC35F2, ARHGEF11, TNFRSF9, COPG1, MPST, EEF1AKMT4, CCN3, RAP1B, TRMT2A, JAGN1, S1PR1, VAMP4, SREK1IP1, DGCR8, BNC2, SRGAP3, WDR47, POLDIP3, BAMBI, MUC1, RNF216, TGIF1,
ZBTB8B, CDC73, ESYT2, STX11, CDKN1A, CRYL1, SEC61G, FLNB, MAK16, MIPEP, PALM3, RANBP1, NUP50, OGT, IDH1, NABP2, TOMM5, LARS2, RBMS1, PALMD, RNF187, PTCD1, SYNM, TSEN54, NFIX,
L3MBTL3, DNAJC24, TTC14, RGL1, FARSA, NDUFAF1, SUZ12, SPRYD7, NDUFB2, PRKAA2, INAVA, ASAP3, RPL24, FKBP9, GPNMB, CT62, IFNGR1, SFMBT1, SLC25A6, SH3GL3, BRAT1, PPID, ALPL, C18orf21, MPV17L2,
ZBTB45, RAB11A, SLC31A1, SIAH2, RAG1, MCM4, KCNK10, LETM2, NARS1, SPEF2, KAT6A, CPT1A, ACADSB, RPP14, MYO18A, NFKB2, SDC2, TRIM3, DPYSL5, PRR16, H2AC25, LPL, CFAP276, MAP2K6, HMOX1,
TMEM41A, HJV, TIMM8A, FCHSD2, PRKCE, TUT1, ELK4, ZFP2, ANKRD13C-DT, ADNP, EIF4A3, ARHGEF12, RAB2A, SAAL1, AP3S2, VPS37D, TM9SF3, KCND2, PWWP3A, GSTA4, PTGES3, BRME1, GABRA2, LRRC59, GHR,
HNRNPUL1, UBE2L6, ERN1, DKK3, DENND10, MED13, TLX2, DLX6, TOMM20, BCL2L1, SPTAN1, MXD1, CCNT1, CAPN1, MMP17, MICU2, TAF15, CREM, PODN, RAET1G, EFEMP2, SPIDR, ZXDC, CRACD, TRIP4,
ARHGEF10, RAB12, NHERF1, NOL4, KTN1, MARCHF4, ERC2, CKS1B, CERCAM, SPP1, B4GAT1, PYM1, RHEB, LRRC71, NDE1, ZNF398, IDH3A, TMEM37, CWC27, RNF168, ALDH4A1, SMNDC1, C2orf69, DUSP10, ZER1,
ARPC5, GLT8D2, TRIM36, PLSCR1, XRN1, BCCIP, NTRK2, GFAP, EFHD2, EOMES, STRADA, CELF2, WNT5A, DMTN, OTOP2, EXD3, SF1, FBXW8, ZFPM2, FRAT2, MRPS27, SMAD3, SP3, IRF9, EXOG,
RGS5, LPIN3, GPR162, DMAP1, ST3GAL5, CBX5, KIFC1, RPLP0, ARL5A, PECR, AKNAD1, RFX2, PXN, OLFML2B, CSE1L, DCLRE1A, WDR87, CFAP54, HNRNPK, NDST1, ZNF639, TMEM87B, DACT3, MAP3K15, FKBPL,
ZNF555, LATS2, ROBO1, TIMM17A, LUC7L2, RARB, PABPC4, POLE3, RFX5, LHPP, SRRM3, GINS3, VTI1A, YTHDF2, ARID1A, SH3GL1, TBL3, P3H2, TCTN1, SLC16A14, POLR2L, YIF1B, RPL6, TMEFF1, GRAMD1B,
LRP1B, KSR1, LOX, ZDHHC1, ADAMTSL4, PES1, CIT, STOML1, CDH11, RELCH, CTSV, ANAPC5, PIGN, ZFTRAF1, MED25, NFRKB, TMEFF2, RASGEF1A, ELL, ARB2A, CLINT1, FAM174B, SLC48A1, PIGW, ZNF343,
ATP5IF1, EEF2K, MTTP, ZNRF1, PSMC3IP, CYP51A1, ITM2B, CNIH2, REC8, TK1, SLC25A37, C1orf35, ZKSCAN1, PPHLN1, MYH10, WDR82, ANKH, SECISBP2L, RPL37A, NOL11, HMCN1, ATXN7, DTD1, EHD1, SPTBN2,
INO80B-WBP1, ACAP2, C8orf34, ZSCAN2, CETN3, EEF1AKMT1, ATRNL1, CUEDC1, MFSD11, TMEM181, ADRB1, KCTD5, HLF, PSMC4, SNX7, ANO3, DYNLRB1, TRAF6, CDKN2C, HEXB, CUL1, CENPB, RPS6KC1, RGS17, BARHL2,
ZMYND10, TATDN3, CCDC171, FGF10, ALG5, STAT6, LSM2, CUX1, IKZF2, CNBD2, MAP3K5, SEC11A, P4HA1, ZIC1, PTPRG, INTS14, PDCL3, NOP56, ATP6V0A2, SPG11, MKLN1, POLR3C, TRAPPC13, LDHB, HECTD1,
SMIM26, YPEL2, MBOAT7, QTGAL, INPP5B, CDC37L1, API5, MDH1B, LRRC41, RILP, ULBP2, MYRF, PYGB, GGACT, WDR5, GNG2, ZNF641, ATF7-NPFF, MEX3C, KCNG1, THOC5, DNAJC25, SCAF11, B4GALNT1, MEX3B,
FOXN3, PARPBP, ABI2, TYK2, SRCIN1, GPSM2, MSANTD3, KLHL5, ARHGAP42, DEPDC1, LLGL2, WDR12, MSRB1, IL1RAP, SCMH1, LYNX1, BSG, NCOR2, RNF220, KCNH1, MAN1A2, MARCHF10, CELF5, BBS1, PPP1R3E,
SCNM1, COX6B1, STON1, NBN, PIGZ, CFL2, STK17B, COL16A1, NCAPH, NAPA, ACSL3, NQO1, GRIN3A, ACSF3, ESRRG, UNC5B, ZNF827, CEP250, MRPL15, CCDC63, NCEH1, PEX26, KCTD14, TMEM267, ITGAD,
C3orf38, TMX2, PALM, CENPT, CHEK2, GDE1, AK3, IGSF9, INTS2, ZZZ3, PTTG1IP, EYA3, SNTG1, PDK3, MCC, DNAJB13, DTWD2, EXOSC8, MRPS5, CDIPT, PBX1, POLR3K, AGO1, SLC12A9, PCDH10,
APOOL, FUZ, DNM1, VPS36, BORCS5, STX1A, CAPRIN1, HAPSTR1, CCDC183, BCL2L13, GALNT11, TACO1, SLC30A4, MT2A, RPS20, AARS2, MPP2, RELB, MIGA1, ROBO2, TMEM222, SUGCT, TTC19, RAPGEF1, ZFP82,
TMED2, PIANP, PINLYP, TTLL7, ASXL2, ADRB3, CORO1B, PLCD3, SELENOH, RNF24, FHOD3, HEY1, TTLL12, NYAP1, CHST10, AKAP1, METTL15, POLR2H, VTA1, KCND1, IDH2, PLEKHH1, ARPC2, MROH5, ACTN4,
MAP2K5, PDLIM5, CRAMP1, C19orf47, MAPRE2, SAP30L, TRABD2A, PCYOX1, TST, AK5, KDELR1, RUBCN, FBXW9, FTCDNL1, CALD1, GALNT15, GTF2I, IFT56, ETAA1, S100A11, JAK2, SLC39A8, OSBPL11, XRCC2, VGLL4,
TRMT112, ZWINT, H4C1, EIF4E2, METTL1, CCDC136, SOS2, IPO13, SHBG, C17orf58, TGS1, ZDHHC20, ALX4, TRMT10C, COQ3, CNOT8, REXO5, THRB, NFATC3, ABL1, ERCC1, USP15, MAP2K1, PEX5L, SPECC1,
ARID3C, FLAD1, NDUFC2-KCTD14, CTC1, TBX6, RPS29, METTL2A, CD151, KHK, RAB15, ARHGAP27, CLOCK, THY1, PIGG, SCG2, DYNLL1, TNRC6C, CMBL, BANP, SRXN1, LEPR, EPHA3, MAP7D1, MED13L, TEKT2,
STEAP1B, SPX, TRAF4, USP45, STAP2, C18orf54, INO80B, CABLES2, RAC1, MAIP1, COMMD1, CILP, ABHD14A, ZSCAN25, ATP6V0E1, GSTM2, GORAB, KCTD13, ZNF708, KDM1A, GEMIN6, CBFB, LAP3, SLC35A5, TRIB1,
STK10, HMGXB4, PIH1D1, OMA1, GTF3C5, TET3, PLA2G6, RACK1, CEP85, TEN1, WIPF1, MAPK6, VSIG10, ZNF852, CENPV, ATP6V1B2, CLK2, ZNF860, PSMB6, EPHA5, ZMAT4, TXNRD2, SLC35A1, TDRKH, BCAT2,
MRPL17, VCL, FBXO46, HELLS, NHSL2, ZNF692, CNTLN, UTP11, USP7, FRS2, DEXI, GALNS, ZNF213, RERG, ARPC3, TIA1, ANXA7, TIGD2, TRAPPC3, ZNF487, DCAF10, QDPR, GPER1, DENND2B, PLA2G15,
SRSF1, TIFA, CCDC107, RBMS3, DNAH2, PIGU, AHRR, AAMDC, AKAP8L, YAF2, BRF1, SLC29A2, MIEN1, ASIC4, MTX1, TLK1, HUNK, COX20, GUCY1A1, CTNNAL1, ADAMTS20, ADAMTS6, RMND1, KLHL11, LSM10,
TOR1AIP1, ZNF70, TMEM45A, ZNF589, ARHGAP4, RNF113A, SRI, ZNF607, FBXO7, PELO, TMC4, IGDCC4, MTHFD1L, MTF1, SPC24, RND3, TRIM47, UGGT1, PSMG3, PYGO1, LMO3, LRP3, RHOG, ACKR2, TASOR2,
RIIAD1, USF2, ACTL6A, OGFRL1, JMY, PKIG, ZGRF1, CCR10, COG7, AFF4, PHB1, KIF22, RUFY1, PRKAG2, GRAMD1A, NFXL1, PLA2G1B, SFPQ, FBXO5, TANGO6, ARL4A, PHYHIPL, LPCAT4, TSFM, USP39,
PLAAT1, USF1, IFT46, DDHD2, SMIM12, HEYL, CHAMP1, RAD9A, ENKD1, SAMD4B, CEP112, CCDC126, TTC7B, CYP7B1, SPAG4, GOLIM4, PLOD1, DENND4A, MRPL40, FAS, CCBE1, KCNC3, DMAC2, FLCN, USP22,
PTGER2, SMAD1, PLEKHA8, TRIM27, CUL3, ISYNA1, SPRED2, CASC3, DHCR24, AMDHD1, YDJC, STXBP1, MRPL35, DUS1L, CXCR4, INTU, NOSIP, CDC37, ANG, DEGS1, NEFL, FNTB, NUP37, CDK20, POU6F2,
GAMT, PIP4P2, PAIP2B, FAM219B, WBP4, TTLL1, POLE, SNAP47, TMEM132A, LIMS1, MTLN, GRID2, MBD3, ATAD2B, NOP58, TRAPPC2L, TCEA1, ZNF286A, SCPEP1, RSBN1, TRPM7, PXMP2, RERE, TRPC1, USP48,
GRB2, CORO1C, PRKAB2, IST1, MAP2, EFHD1, SGSM3, ASB6, XYLB, COX16, PAM16, UQCC3, TCF3, CALM2, NCOA4, COA1, HS6ST2, RBM12B, NDRG2, CA11, PCDH7, CYP4V2, ZEB2, CCDC38, USP2,
SOX11, RPL9, CLTB, AMBRA1, RBM10, UQCC1, MXI1, NFIL3, DMGDH, ANKRD31, ABR, ATP6V1G2, SMPD4, HDAC5, CELF4, CCDC85C, MSH6, PPEF1, GRPEL1, PDCL, VPS45, PLIN2, ZNF165, SATB2, PSPH,
CDK4, DAB2IP, ARID1B, CATSPERZ, H2BC15, LTBP3, SBNO2, ATP6V1H, TCAF1, PREB, DENND3, DGKZ, CTNNBL1, MIF4GD, ZNF684, ZNF609, MTMR9, GTF2F1, PACRG, DNAJC30, ADAM11, MARCHF9, ADD3, RGS3, DIMT1,
FANCG, HAS3, RP9, RPS10, ASGR1, ARL6IP1, SRP9, MARCHF2, RHOQ, CHRM2, ACOT11, TMEM259, CSDE1, MEA1, DCBLD2, ALDH7A1, TBC1D20, NHS, PRSS35, PAMR1, F12, NOD1, HSF4, LIAT1, FMO5,
MIEF2, TOM1L1, DIPK1A, BMP3, C1QL4, TAFA2, SCN9A, SPART, KCTD9, ABCC1, TAF12, ASCL1, ZNF280D, PLEKHG5, ADRA2A, TENT2, TIGD1, SNRNP35, TLE4, EPHX1, VMA22, SMG6, RPL35A, PRMT9, MZT2A,
PLPP3, TRIM45, DCP1A, CYB561D1, TSLIG3A, MAPK9, MTHFR, CTPS1, PABPC1, HILPDA, AP1AR, LRRC37A3, COA7, FXR2, AKAP7, TLE1, AURKB, HSD17B11, SLC6A15, RRM1, AHCYL2, FYTTD1, APC2, POPDC1, GRM2,
KAT5, WASF2, LHFPL6, CASZ1, PDF, ZNF627, SNRNP25, RPL19, PLK2, ADNP2, PSPC1, QKI, GCNT1, MTFP1, ZFYVE26, PSMG2, COL4A1, PRPH, DHX16, PJA2, CTH, VPS51, BCAR3, ZFAND6, SEPTIN5,
FLVCR2, R3HCC1, CRLF3, CDPF1, SLC39A11, DHTKD1, FRS3, PPIP5K2, CHST3, DOT1L, HOXD13, NECAP2, DNAH6, BCL6B, AGL, HECW2, EIF4G3, NUP43, RPS27L, ACADS, ANKRD10, NLE1, LRRTM3, SLC16A9, ADAT3,
ZNF660, PRKRA, NOP2, CCDC43, ALAS1, PCF11, ADAM23, FAM8A1, CHGB, CDC14B, ERCC3, ELF4, MORC3, LCN8, MARK4, CTDSPL2, OXLD1, GABRA1, H2AC11, ACTR3, PTPRU, TBC1D16, ARL1, NUP85, PROS1,
TAFA4, TTC4, PCCB, BRAP, GARS1, MTOR, PTEN, RPL39, MBTPS2, PRPSAP2, GPD2, SP7, C20orf96
